# GOBP_POSITIVE_REGULATION_OF_NITRIC_OXIDE_SYNTHASE_ACTIVITY

Organism: Mus musculus
Source: MSigDB 2026.2.Mm, GO biological process

positive regulation of nitric-oxide synthase activity

Members (13):
Akt1, Ddah1, Esr1, Gch1, Hsp90aa1, Kras, Lypla1, Nmt1, Nod1, Nos3, Ptk2b, Tnf, Zdhhc21

Exact source: GO:0051000
